Organism: Drosophila melanogaster
Source: FlyBase phenotype annotations (phenotypic class, or the anatomical structure affected)

Genes whose perturbation gives this phenotype (3):
- sli (slit): sli<2> PMID:1997208
- oc (ocelliless): oc<9> PMID:1997208
- sim (single-minded): sim<2> PMID:1997208

Phenotype: larval dorsal VUM motor neuron of abdominal 3 neuromere
Larval dorsal VUM motor neuron with its soma in the abdominal 3 neuromere. It forms type II synapses to a muscle cell of abdominal 3 dorsal oblique muscle 4 and a muscle cell of abdominal 3 lateral longitudinal muscle 1 and a muscle cell of abdominal 3 dorsal oblique muscle 2 and a muscle cell of abdominal 3 dorsal oblique muscle 5 and a muscle cell of abdominal 3 dorsal transverse muscle 1 and a muscle cell of abdominal 3 dorsal acute muscle 2 and a muscle cell of abdominal 3 dorsal oblique muscle 1 and a muscle cell of abdominal 3 dorsal acute muscle 3 and a muscle cell of abdominal 3 dorsal acute muscle 1 and a muscle cell of abdominal 3 dorsal oblique muscle 3.
Identifier: FBbt:00002242
Synonyms: A3 A1-7 MNISN-II; A3 dorsal VUM MN; abdominal 3 A1-7 MNISN-II; abdominal 3 dorsal VUM MN; abdominal 3 dorsal VUM motor neuron; abdominal 3 VUM1 neuron
Parent terms: is a larval abdominal 3 neuron; is a larval A1-7-innervating dorsal VUM motor neuron
